# ADP-specific glucokinase activity

Organism: Danio rerio
Source: Gene Ontology annotations
Aspect: molecular function
Evidence codes: IBA biological aspect of ancestor

Catalysis of the reaction: ADP + D-glucose = AMP + D-glucose 6-phosphate.

Genes annotated directly (1):
- adpgk2 (ADP-dependent glucokinase 2): enables, IBA

Identifier: GO:0043843
Parent terms: is a kinase activity; is a phosphotransferase activity, alcohol group as acceptor
